Organism: Homo sapiens
Source: Human Protein Atlas

Genes (210):
SPINK2, IGKV1D-16, IGKV3D-11, TXNDC5, IGHV2-5, IGHG3, IGLV9-49, IGKV1D-12, IGHV3-30, IGLC1, IGKV6D-41, IGLV1-44, IGHV3-64, IGHG2, IGHV3OR15-7, IGHV8-51-1, IGHA2, IGHV4-4, IGHV2-70D, IGHD3-16, IGLC7, IRF4, WNT10A, IGHV1-69, IGLV2-8,
IGHV6-1, IGHJ5, IGLV3-9, IGLV3-19, IGKV3D-15, IGLL1, IGHV3-33, IGHJ2, SLAMF7, IGHJ3, IGHV3-35, IGKV1-5, IGHV3-11, IGHD3-3, IGHV3OR16-9, IGLV2-11, IGHV4-39, IGHV3-74, FCRL5, TNFRSF18, IGLV3-27, PNOC, IGKV1OR2-108, AMPD1, GLDC,
IGLJ6, IGHD2-21, IGHV1-69D, IGLV4-69, IGLV11-55, IGLV2-23, IGKJ3, CD38, IGLV4-3, IGKV1-37, IGLV7-43, CPNE5, IGKV1D-37, IGHV4-28, IGHD2-15, IGKV1-27, IGKV3-20, IGHV3-66, IGHV1-58, IGHV7-4-1, IGKV3OR2-268, IGKV3D-20, PIM2, IGKV1-17, IGHG1,
IGHV3-73, IGLV1-40, IGHV1-46, IGKJ1, IGHV2-26, IGKV6D-21, IGHV3OR16-17, IGHJ6, IGHD3-10, IGLV3-21, IGKJ2, IGLV1-36, IGLV5-45, IGLV5-37, IGHV4-30-2, IGHV1OR15-1, IGLJ1, IGKV2D-30, IGHM, IGHV3-15, ENSG00000278263, IGHV3-72, IGHV3OR16-12, NXPE4, MEI1,
P2RY8, IGHV3OR16-13, IGHD3-9, IGLV2-14, IGKV1D-33, IGHV4OR15-8, IGHV1-69-2, JCHAIN, IGHV3-48, ENSG00000281179, IGKV1-8, IGHV3-21, IGHV7-81, IGKV1-12, IGLV3-16, IGHV3-49, NLRP14, IGHV4-34, JSRP1, IGKV1-39, IGHV4-61, IGKV4-1, IGKV1-16, IGHV1-45, IGLJ2,
KLHL6, IGHV1-18, IGKV3-15, IGKJ4, IGLV8-61, CFAP54, IGKV2-24, IGHV2-70, IGLV3-12, IGKV3D-7, IGKV2D-40, IGHV3-38, IGKV1-33, IGLC3, IGHV3-64D, IGHV3-16, IGHV1OR21-1, IGLV2-18, IGLV1-47, IGHV3-13, IGKJ5, IGLV3-22, IGHV3-43, IGLV7-46, IGKV6-21,
IGLV3-32, IGHV3OR16-8, IGKV2D-24, IGHV1-2, IGKV2-30, IGHV1-24, IGHV3-23, IGLJ3, IGHV5-51, IGHV5-10-1, IGKV2-28, MZB1, HLA-DOB, IGKV5-2, IGKC, KCNA3, IGHV3-7, IGHV4-59, CD79A, IGLJ7, IGLV4-60, IGLV3-25, IGKV2D-29, IGKV1D-42, DERL3,
IGLV6-57, IGKV1D-39, IGKV1D-17, IGHD2-2, IGLC2, IGLV1-51, IGKV2-40, IGHD3-22, IGKV3-11, IGHV3-20, IGHV1OR15-9, IGLV5-48, VPREB1, IGKV1D-13, IGHV3OR16-10, IGHJ4, IGKV1D-8, IGKV1-6, IGKV2D-28, IGLV3-10, IGHV1-3, IGHV3-53, IGLV2-33, ZBP1, IGHA1,
TNFRSF13B, IGKV1-9, IGLV1-50, IGLV3-1, MIXL1, IGKV1D-43, IGKV3-7, TNFRSF17, IGKV2D-26, IGHJ1

Gene class: Stomach - Plasma cells (cell type enriched in tissue)
